# MEMOQUIN

Organism: Homo sapiens
Source: Probes & Drugs

Targets (4):
- ACHE (acetylcholinesterase (Yt blood group)): biochemical pActivity 8.59
- APP (amyloid beta precursor protein): biochemical pActivity 5.23; cellular pActivity 5.23
- BACE1 (beta-secretase 1): biochemical pActivity 6.97
- BCHE (butyrylcholinesterase): biochemical pActivity 5.84
